Organism: Mus musculus
Source: miEAA, miRTarBase mature

microRNAs (10):
mmu-let-7b-5p, mmu-miR-1188-5p, mmu-miR-1954, mmu-miR-22-3p, mmu-miR-3102-5p, mmu-miR-466d-5p, mmu-miR-466i-5p, mmu-miR-466k, mmu-miR-466l-5p, mmu-miR-666-3p

microRNA set: Vsnl1
